Desbuquois syndrome
Homo sapiens, Harmonizome dataset ClinVar Gene-Phenotype Associations

Desbuquois syndrome (DBQD) is an osteochondrodysplasia characterized by severe micromelic dwarfism, facial dysmorphism, joint laxity, multiple dislocations, vertebral and metaphyseal abnormalities and advanced carpotarsal ossification. Two forms have been distinguished on the basis of the presence (type 1) or the absence (type 2) of characteristic hand anomalies. (Orphanet Rare Disease Ontology, Orphanet_1425)

Link: http://www.omim.org/entry/251450
Set type: phenotype
Association: gene-phenotype associations by crowd-sourced curation
Measurement: genetic association by literature curation

Genes (1):
CANT1
